# vulA

Organism: Caenorhabditis briggsae
Source: WormBase anatomy annotations

adult vulval toroid cell, A, formed by fusion of precursors of lineage names P5.paaa, P5.paap, P7.pppa and P7.pppp

Genes expressed here (1):
- Cbr-hda-1 (Protein CBR-HDA-1): WBPaper00043890

Identifier: WBbt:0006762
Parent terms: is a vulval cell; is a syncytium
